Phenotype: absent cochlear hair cells
Species: Mus musculus
Database: Mouse Genome Informatics, Mammalian Phenotype annotations of single-gene genotypes
Description: absence of the sensory epithelial cells of the cochlea; these cells are normally in synaptic contact with the auditory nerve
Identifier: MP:0004405
Synonyms: absent cochlea auditory hair cells
Parent terms: is a decreased cochlear hair cell number

Genes whose perturbation gives this phenotype (12):
- Kcne1 (potassium voltage-gated channel, Isk-related subfamily, member 1): Kcne1<pkr>/Kcne1<pkr> PMID:11003695
- Slc12a2 (solute carrier family 12, member 2): Slc12a2<sy-ns>/Slc12a2<sy-ns> PMID:10401008; Slc12a2<tm1Dlp>/Slc12a2<tm1Dlp> PMID:10369265
- Myo15a (myosin XVA): Myo15a<sh2-3J>/Myo15a<sh2-3J>
- Kcnq1 (potassium voltage-gated channel, subfamily Q, member 1): Kcnq1<tm1Apf>/Kcnq1<tm1Apf> PMID:11120752
- Tmprss3 (transmembrane protease, serine 3): Tmprss3<m1Ingm>/Tmprss3<m1Ingm> PMID:21454591
- Atp2b2 (ATPase, Ca++ transporting, plasma membrane 2): Atp2b2<tm1Ges>/Atp2b2<tm1Ges> PMID:9668038
- Atoh1 (atonal bHLH transcription factor 1): Atoh1<tm2Hzo>/Atoh1<tm2Hzo> PMID:10364557
- Pou4f3 (POU domain, class 4, transcription factor 3): Pou4f3<tm1Rsd>/Pou4f3<tm1Rsd> PMID:23150788; Pou4f3<tm1Rsd>/Pou4f3<tm1Rsd> PMID:10452377
- Ush1g (USH1 protein network component sans): Ush1g<js-2J>/Ush1g<js-2J>
- Lama2 (laminin, alpha 2): Lama2<dy>/Lama2<dy> PMID:12126936
- Sox2 (SRY (sex determining region Y)-box 2): Sox2<lcc>/Sox2<lcc> PMID:15846349
- Slc26a4 (solute carrier family 26, member 4): Slc26a4<pdsm>/Slc26a4<pdsm>
